# LYL1 (LYL1 basic helix-loop-helix family member)

Organism: Homo sapiens
Source: ChEA3 tissue library, liver
Content: genes co-expressed with the factor in samples of this tissue

Co-expressed genes (300):
KLF1 EPB42 HBA1 MYL4 ALAS2 RHCE GYPC GYPE ICAM4 TSPAN32 FAM117A PPOX HBA2 PHOSPHO1 SLC4A1 HMGB2 OSBP2 SHISA7 ANKLE1 KEL EIF5AP2 HEMGN CTC-756D1.1 TAL1 IL40
FECH GYPA ADD2 UROD E2F2 GYPB HMBS EPOR BTNL10P C11orf21 AHSP NFE2 ERMAP UBAC1 RUNDC3A FHDC1 PRDX2 YPEL4 BLVRB HBG2 GATA1 ABCB10 RFESD NT5DC4 STK11
CPOX DMTN HBB TSPO2 SPMAP2L NATD1 TANGO2 MFSD2B PIM1 SLC38A5 TMCC2 C21orf58 NARF AC104389.1 SPTB SLC22A16 HBZ TFDP1 PIGQ DNAJC6 Z84721.4 BPGM PIP5K1B HTRA2 RBM38
MIGA2 UROS TRIM10 SLC25A37 RHAG NCAPG KCNH2 RIPOR3 HBM TREML2 SLC25A39 TRAK2 KIF15 EPB41 KRT1 SMIM1 DCAF12 XK CR1L CLK3 SOFU1 NUSAP1 MYT1 CENPE XPO7
SPATA9 DLGAP5 HK1 E2F8 NUF2 LMO2 ANK1 SPTA1 CD36 LDB1 HJURP DUSP21 ARHGAP19 TENT5C ERFE GMPR FOXD4L1 REXO1L4P MINPP1 HBZP1 ACHE MARCHF8 AMMECR1 ATOSB DHRS13
YOD1 GKN2 FAM178B BTRC HMMR MFHAS1 MARCHF3 ABCC13 CDC27 TBC1D22B FBXO5 VRK1 PLK4 OR2W3 FBXO7 HBQ1 USP15 ANKRD9 CCNA2 VCF1 C9orf40 MXD3 DCLRE1B ODAD4 RP13-228J13.6
LBR RUMY4 OR10X1 GLRX5 ARL4A ZNF273 GBGT1 RUMY2 DNAJC9 SLC25A21 SLC6A9 KMT5A ASIC4 CA8 CNRIP1 POLQ BMP2K HBBP1 ACSL6 AC073850.6 KREMEN1 RRM2 KIF18A GTPBP2 TRIM59
NDC80 ORC1 EIF4HP2 CCNF MPP1 CSF2RB GAB3 KIF11 CCNB2 ATP1B2 PARPBP ITGA4 ST3GAL2 USP32 RAB3IL1 RHD CIP2A IFIT1B TMPO RNF144A CENPU SPN CKAP2L NSD2 PRG2
H1-2 MARK3 TAF4B BLM ABCC5 MOB1B EPX KNL1 TFRC RBL1 KIFC1 CDKN2D AC004381.6 EHBP1L1 ZGRF1 UBE2O HES6 CKAP2 CDC25A NCAPH SEC22C SPC24 CFAP77 MCM10 SLC36A1
SHCBP1 ASPM ESCO2 MIS18BP1 SMC2 NRROS FBXO34 CCP110 LXN BTK MKI67 SAMSN1 SLC22A4 AC005730.2 JARID2 HERC2P2 CENPF OLIG1 TCEAL5 TACC3 KIF14 OR51A1P KBTBD8 ESPL1 PRC1
RUMY1 H2BC27P MAN2A2 SMC4 BORA RCCD1 H2BC14 KIF4A SGO2 SLC14A1 TAFA2 TROAP SPECC1 SNCA TRIM58 FAM53B H1-5 DPY19L2P1 GFI1B RPP40P2 GPCPD1 CDCA4 H1-3 EZH1 FANCI
BNIP3L SIGLEC6 CDCA2 KIAA1586 TTK CDC7 RAD23A NBAS CERKL KIF20B H2BC9 GTSE1 EZH2 PPME1 GAB1 RSL24D1P8 SERPINB10 H1-4 SEPTIN14P12 KIT RP11-65B23.5 EXOSC9 USP24 EIF2AK1 WDHD1
